posterior Malpighian tubule development
Drosophila melanogaster, Gene Ontology annotations

The process whose specific outcome is the progression of the posterior Malpighian tubule over time, from its formation to the mature structure. The pair of posterior tubules arise from a ventrolateral region of the embryonic hindgut and project backwards through the body cavity. A Malpighian tubule is a fine, thin-walled excretory tubule in insects which connects with the posterior part of the gut.

Identifier: GO:0061328
Parent terms: is a Malpighian tubule development
Aspect: biological process
Evidence codes: IMP mutant phenotype

Genes annotated directly (3):
- wg (wingless): involved in, IMP PMID:17190812
- sog (short gastrulation): involved in, IMP PMID:17190812
- brk (brinker): involved in, IMP PMID:17190812
